# adult abdominal segment 8

Organism: Drosophila melanogaster
Source: FlyBase phenotype annotations (phenotypic class, or the anatomical structure affected)

Any abdominal segment 8 of the adult.

Genes whose perturbation gives this phenotype (2):
- Abd-B (Abdominal B): Abd-B<iab8-297> PMID:3678820; Abd-B<M8> PMID:1911392; Abd-B<iab8-380> PMID:3678820
- exd (extradenticle): exd<EM5> PMID:8582279; exd<1> PMID:8582279

Further genes annotated to more specific terms (19):
- sim (single-minded)
- Dll (Distal-less)
- oc (ocelliless)
- hh (hedgehog)
- dsx (doublesex)
- vir (virilizer)
- CTCF (CTCF)
- cos (costa)
- Pka-C1 (Protein kinase, cAMP-dependent, catalytic subunit 1)
- smo (smoothened)
- wg (wingless)
- ptc (patched)
- dpp (decapentaplegic)
- en (engrailed)
- tyn (trynity)
- sha (shavenoid)
- sx (sexcombless)
- m (miniature)
- ken (ken and barbie)

Identifier: FBbt:00003032
Parent terms: is a abdominal segment 8; is a adult terminal segment
Child terms with annotated genes: abdominal tergite 8 (2); hypogynium (17); oviprovector (9)
